GO term: intermembrane lipid transfer
Species: Candida albicans SC5314
Database: Gene Ontology annotations
Description: The transport of lipids between membranes in which a lipid molecule is transported through an aqueous phase from the outer leaflet of a donor membrane to the outer leaflet of an acceptor membrane. This process does not require metabolic energy and can be either spontaneous or mediated by lipid transfer proteins (LTPs).
Identifier: GO:0120009
Parent terms: is a lipid transport; is a membrane organization
Child terms with annotated genes: intermembrane phospholipid transfer (1)
Aspect: biological process
Evidence codes: IBA biological aspect of ancestor; IEA electronic annotation

Genes annotated directly (3):
- HET1 (Het1p): acts upstream of or within, IEA | involved in, IBA
- SEC14 (phosphatidylinositol/phosphatidylcholine transfer protein): acts upstream of or within, IEA
- VPS13 (membrane morphogenesis protein): involved in, IBA

Further genes annotated to more specific terms (1):
CAALFM_C208060WA
